# nuclear type mitochondrial complex I deficiency 15

Organism: Danio rerio
Source: Alliance of Genome Resources disease annotations
Evidence codes: IEA electronic annotation

A nuclear type mitochondrial complex I deficiency that has material basis in homozygous or compound heterozygous mutation in the NDUFAF4 gene on chromosome 6q16.1.

Associated genes (1):
- ndufaf4 (NADH:ubiquinone oxidoreductase complex assembly factor 4): implicated via orthology, IEA based on NDUFAF4 (Hsa)

Identifier: DOID:0112077
Synonyms: MC1DN15; NDUFAF4-related condition
Parent terms: is a autosomal recessive disease; is a nuclear type mitochondrial complex I deficiency
